Organism: Homo sapiens
Source: miEAA, miRPathDB GO Biological process mature

microRNAs (1):
hsa-miR-143-3p

microRNA set: exogenous drug catabolic process
